# Charcot-Marie-Tooth disease type 2DD

Organism: Mus musculus
Source: Alliance of Genome Resources disease annotations
Evidence codes: IEA electronic annotation

A Charcot-Marie-Tooth disease type 2 characterized by neuropathy mainly affecting the lower limbs that has material basis in heterozygous mutation in the ATP1A1 gene on chromosome 1p13.1.

Associated genes (6):
- Atp1a2 (ATPase, Na+/K+ transporting, alpha 2 polypeptide): implicated via orthology, IEA based on Atpα (Dme)
- Atp1a1 (ATPase, Na+/K+ transporting, alpha 1 polypeptide): implicated via orthology, IEA based on ATP1A1 (Hsa), Atpα (Dme)
- Atp12a (ATPase, H+/K+ transporting, nongastric, alpha polypeptide): implicated via orthology, IEA based on Atpα (Dme)
- Atp1a3 (ATPase, Na+/K+ transporting, alpha 3 polypeptide): implicated via orthology, IEA based on Atpα (Dme)
- Atp4a (ATPase, H+/K+ exchanging, gastric, alpha polypeptide): implicated via orthology, IEA based on Atpα (Dme)
- Atp1a4 (ATPase, Na+/K+ transporting, alpha 4 polypeptide): implicated via orthology, IEA based on Atpα (Dme)

Identifier: DOID:0111558
Synonyms: ATP1A1-related autosomal dominant Charcot-Marie-Tooth disease type 2; ATP1A1-related CMT2; Charcot-Marie-Tooth disease, axonal, type 2DD; Charcot-Marie-Tooth neuropathy, type 2DD; CMT2DD
Parent terms: is a Charcot-Marie-Tooth disease type 2; is a autosomal dominant disease
